GO term: response to estrogen
Species: Mus musculus
Database: Gene Ontology annotations
Description: Any process that results in a change in state or activity of a cell or an organism (in terms of movement, secretion, enzyme production, gene expression, etc.) as a result of stimulus by an estrogen, C18 steroid hormones that can stimulate the development of female sexual characteristics.
Identifier: GO:0043627
Synonyms: response to estrogen stimulus; response to oestrogen stimulus
Parent terms: is a response to hormone
Child terms with annotated genes: cellular response to estrogen stimulus (47)
Aspect: biological process
Evidence codes: IBA biological aspect of ancestor; IDA direct assay; IEA electronic annotation; IMP mutant phenotype; ISO sequence orthology; ISS sequence or structural similarity

Genes annotated directly (17):
- Abcc9 (ATP-binding cassette, sub-family C member 9): acts upstream of or within, IDA PMID:24936167; IMP PMID:24936167
- Cav1 (caveolin 1, caveolae protein): acts upstream of or within, IDA (occurs in epithelial cell; occurs in mammary gland) PMID:12388746; ISO PMID:12388746
- Cd24a (CD24a antigen): involved in, ISS; IEA; ISS PMID:10037815
- Cited1 (Cbp/p300-interacting transactivator with Glu/Asp-rich carboxy-terminal domain 1): involved in, IBA; IEA; ISO
- Cited2 (Cbp/p300-interacting transactivator, with Glu/Asp-rich carboxy-terminal domain, 2): involved in, ISS; IBA; IEA; ISO
- Cited4 (Cbp/p300-interacting transactivator, with Glu/Asp-rich carboxy-terminal domain, 4): involved in, IDA PMID:11581164; IBA
- Ep300 (E1A binding protein p300): involved in, ISS; IEA; ISO
- Gata4 (GATA binding protein 4): acts upstream of or within, IDA PMID:9231805
- Gata6 (GATA binding protein 6): acts upstream of or within, IDA PMID:9231805
- Ghrl (ghrelin): involved in, ISS; IEA; ISO
- Mir3065 (microRNA 3065): involved in, IDA PMID:31281513
- Mir338 (microRNA 338): involved in, IDA PMID:31281513
- Slco1b2 (solute carrier organic anion transporter family, member 1b2): acts upstream of or within, IMP PMID:18296417
- Tbl1x (transducin beta like 1 X-linked): acts upstream of or within, IMP PMID:14980219
- Wbp2 (WW domain binding protein 2): involved in, ISS; IEA; ISO
- Wnt7a (WNT family member 7A): acts upstream of or within, IMP PMID:15070830
- Zfp366 (zinc finger protein 366): involved in, IBA; IEA; ISO

Genes annotated directly: involved in, IEA (24):
- Gstm5 (glutathione S-transferase, mu 5)
- Gli3 (GLI-Kruppel family member GLI3)
- Epo (erythropoietin)
- Crh (corticotropin releasing hormone)
- Mstn (myostatin)
- Igfbp2 (insulin-like growth factor binding protein 2)
- Ctnna1 (catenin alpha 1)
- Dhh (desert hedgehog)
- Oprk1 (opioid receptor, kappa 1)
- Hoxa11 (homeobox A11)
- Star (steroidogenic acute regulatory protein)
- Mmp14 (matrix metallopeptidase 14 (membrane-inserted))
- Hspd1 (heat shock protein 1 (chaperonin))
- Ca2 (carbonic anhydrase 2)
- Hsp90aa1 (heat shock protein 90, alpha (cytosolic), class A member 1)
- Gata3 (GATA binding protein 3)
- Aqp1 (aquaporin 1)
- Prkaa1 (protein kinase, AMP-activated, alpha 1 catalytic subunit)
- Krt19 (keratin 19)
- Slc34a2 (solute carrier family 34 (sodium phosphate), member 2)
- Hoxa10 (homeobox A10)
- F7 (coagulation factor VII)
- Ccnd1 (cyclin D1)
- Smad6 (SMAD family member 6)

Genes annotated directly: involved in, IEA; ISO (6):
- Cyp27b1 (cytochrome P450, family 27, subfamily b, polypeptide 1)
- Esr1 (estrogen receptor 1 (alpha))
- Ghrhr (growth hormone releasing hormone receptor)
- Kmt2d (lysine (K)-specific methyltransferase 2D)
- Rbbp5 (retinoblastoma binding protein 5, histone lysine methyltransferase complex subunit)
- Trim25 (tripartite motif-containing 25)

Genes annotated directly: involved in, ISO (17):
- Abcc2 (ATP-binding cassette, sub-family C member 2)
- Agtr1b (angiotensin II receptor, type 1b)
- Akr1c20 (aldo-keto reductase family 1, member C20)
- Akr1c6 (aldo-keto reductase family 1, member C6)
- Arsb (arylsulfatase B)
- Ash2l (ASH2 like histone lysine methyltransferase complex subunit)
- Bcas3 (BCAS3 microtubule associated cell migration factor)
- Ctnnb1 (catenin beta 1)
- Hmox1 (heme oxygenase 1)
- Kcnma1 (potassium large conductance calcium-activated channel, subfamily M, alpha member 1)
- Mapk1 (mitogen-activated protein kinase 1)
- Nos1 (nitric oxide synthase 1, neuronal)
- Sts (steroid sulfatase)
- Tek (TEK receptor tyrosine kinase)
- Tgfb2 (transforming growth factor, beta 2)
- Tgfb3 (transforming growth factor, beta 3)
- Tgfbr1 (transforming growth factor, beta receptor I)

Genes annotated directly: involved in, ISO; IEA (6):
- Agtr1a (angiotensin II receptor, type 1a)
- Mmp2 (matrix metallopeptidase 2)
- Arsa (arylsulfatase A)
- Gba1 (glucosylceramidase beta 1)
- Rcan1 (regulator of calcineurin 1)
- Mme (membrane metallo endopeptidase)

Further genes annotated to more specific terms (44):
Ar Arid5a Cdk12 Cldn18 Crhbp Mdm2 Mir125a Mir125b-1 Mir126a Mir142 Mir143 Mir145a Mir146 Mir148a Mir18 Mir195a Mir206 Mir207 Mir223 Mir297-1 Mir451a Mir466 Mir466b-1 Mir466b-2 Mir466b-3
Mir466b-8 Mir466c-1 Mir466e Mir466p Mir486 Mir493 Mir574 Mir672 Mir708 Mirlet7e Naip1 Naip2 Naip6 Ocstamp Pelp1 Rara Sfr1 Sfrp1 Trim24
